# Pan-microglial cell, Brain, Lung Cancer

Organism: Homo sapiens
Source: CellMarker 2.0
Tissue: Brain
Condition: Lung Cancer

Marker genes (1):
- AIF1 (allograft inflammatory factor 1): experiment (PMID 32496556)

Papers: Nicotine promotes brain metastasis by polarizing microglia and suppressing innate immune function. The Journal of experimental medicine 2020 (PMID 32496556)
